# protein binding (part 3 of 15)

Organism: Arabidopsis thaliana
Source: Gene Ontology annotations
Aspect: molecular function
Further genes annotated only to more specific terms: 1285
Evidence codes: IDA direct assay; IPI physical interaction

Binding to a protein.

Genes annotated directly, continued:
- NAC019: enables, IPI with RHA2A PMID:12646039; IPI with RHA2B PMID:12646039; IPI with CPL1 PMID:18541146; IPI with RHA2A PMID:19286935
- CPL2: enables, IPI with RCF3 PMID:26512101; IPI with AT3G02890 PMID:28808009; IPI with AT3G02890 PMID:33277495; IPI with AT5G16680 PMID:33277495; 1 more
- POLGAMMA1 (polymerase gamma 1): enables, IPI with AT1G30680 PMID:31170927; IPI with MTSSB PMID:31170927
- CYP71A12: enables, IPI with PAD3 (occurs in endoplasmic reticulum lumen) PMID:31511315
- PLP8: enables, IPI with RCN1 PMID:32612234; IPI with AT1G35560 PMID:32612234
- AT1G10180: enables, IPI with VAP27-1 PMID:37580356
- KIS: enables, IPI with TUB9 PMID:20638386
- AGC1.5: enables, IPI with PDK1 PMID:16973627; IPI with PDK1 PMID:21798944
- AGL65: enables, IPI with AGL104 PMID:19211705; IPI with AGL104 PMID:28650476
- GT18: enables, IPI with XT2 PMID:25392066; IPI with XXT5 PMID:25392066; IPI with CSLC04 PMID:25392066; IPI with FT1 PMID:25392066
- ING1: enables, IPI with CLF PMID:41130979
- AT5G16550: enables, IPI with AT3G05500 PMID:29083105; IPI with AT1G29760, AT5G16460 PMID:34244767; IPI with AT3G05500 PMID:34244767
- AT5G62030: enables, IPI with AT3G59630 PMID:40200557
- BCCP2: enables, IPI with GLB1 PMID:20018655
- AT2G25625: enables, IPI with PSBO1 PMID:25538186
- VPS35A: enables, IPI with RAB7B PMID:23362252; IPI with RAB7B PMID:31570580
- WRKY43: enables, IPI with AT5G08480 PMID:32612234; IPI with AT1G35560 PMID:32612234; IPI with AT4G37710 PMID:32612234
- AT1G59660: enables, IPI with RAE1 PMID:21189294
- BON2: enables, IPI with BAP1 PMID:17631528; IPI with BAP1 PMID:21798944
- AT1G24090: enables, IPI with GYRB1 PMID:28939594; IPI with GYRA PMID:28939594; IPI with GYRB2 PMID:28939594
- TGA10: enables, IPI with AHBP-1B PMID:16731568; IPI with TGA6 PMID:16731568; IPI with TGA4 PMID:16731568; IPI with OBF5 PMID:16731568; 7 more
- AT3G54360: enables, IPI with CAT2 PMID:25700484
- nPAP: enables, IPI with FIP1[V] PMID:16282318; IPI with FIP1[V] PMID:18479511
- AT3G24240: enables, IPI with RGF2 PMID:27001831; IPI with RGF3 PMID:27001831; IPI with RGF4 PMID:27001831; IPI with AT3G60650 PMID:27001831; 7 more
- SRC2: enables, IPI with RBOH F PMID:23872431
- AHL20: enables, IPI with SOB3, AHL22, AHL19 PMID:33308168
- SUVH3: enables, IPI with AT2G01710 PMID:30523112; IPI with AT2G01710, EIP9 PMID:30523112; IPI with EIP9 PMID:30523112; IPI with SUVH1 PMID:30589221
- ABI4: enables, IPI with SPK1 PMID:17267444; IPI with AT2G22370 PMID:24451981
- PABN1: enables, IPI with FIP1[V] PMID:16282318; IPI with FIP1[V] PMID:18479511; IPI with CSP3 PMID:23334891
- RAD23C: enables, IPI with UniProtKB:P0CG48 PMID:20059542
- AT1G72390: enables, IPI with PHYB PMID:24127609; IPI with CO PMID:24127609
- AT1G03910: enables, IPI with AT5G63440 PMID:23454656
- HAM4: enables, IPI with AT5G25790 PMID:28650476
- AT1G05577: enables, IPI with AN PMID:32004461
- AT2G45260 (myosin-4 protein (DUF641)): enables, IPI with ATG8E PMID:32170020
- SRF2 (STRUBBELIG-receptor family 2): enables, IPI with ERL2 PMID:29320478; IPI with SARK PMID:29320478
- SWEET6: enables, IPI with SWEET17 PMID:24027245; IPI with SWEET8 PMID:24027245; IPI with SWEET13 PMID:24027245; IPI with AtVEX1 PMID:24027245; 2 more
- AT1G55050: enables, IPI with HHP1, HDA6 PMID:38888999
- AT3G53930: enables, IPI with TOPP4 PMID:35961047
- PYL4: enables, IPI with ABI1 PMID:19407142; IPI with PP2CA PMID:19407142; IPI with HAB1 PMID:19407142; IPI with HAB1 PMID:19624469; 25 more
- NPR1: enables, IPI with AHBP-1B PMID:10659709; IPI with TGA6 PMID:10659709; IPI with OBF5 PMID:10659709; IPI with TGA3 PMID:10659709; 43 more
- SARK: enables, IPI with AT5G02760 PMID:22034630; IPI with AT1G69990 PMID:29320478; IPI with GSO1 PMID:29320478; IPI with EFR PMID:29320478; 24 more
- AT4G31805: enables, IPI with ATSK12 PMID:30429609; IPI with BIN2 PMID:30429609; IPI with BASL PMID:30429609
- IMB1: enables, IPI with TGA7 PMID:32612234
- AT5G10350: enables, IPI with CSP3 PMID:23334891; IPI with OZF2 PMID:26617625; IPI with TERT PMID:26617625
- AT5G46560 (Man1-Src1p-carboxy-terminal domain protein): enables, IPI with AT1G28760 PMID:34822788
- OFP5: enables, IPI with MYB73 PMID:32612234
- AT3G45180: enables, IPI with AT3G45180, UBL5 PMID:31730612
- POK1: enables, IPI with ATN PMID:16682350; IPI with ATN PMID:19011093; IPI with RANGAP1 PMID:19011093
- AT2G17970: enables, IPI with UniProtKB:P03591 PMID:28923956
- RAP2.2: enables, IPI with SINAT2 PMID:17873090
- SERK2 (somatic embryogenesis receptor-like kinase 2): enables, IPI with UniProtKB:Q8LPB4 PMID:26308901; IPI with PSKR1 PMID:26308901; IPI with AT4G26540 PMID:27229311; IPI with AT5G56040 PMID:27229311; 8 more
- TCTP: enables, IPI with ARA7 PMID:20736351; IPI with FVE PMID:25600937
- AT1G12390: enables, IPI with VAP27-1 PMID:21798944
- AT1G11810: enables, IPI with TIFY8 PMID:21798944; IPI with ETT PMID:32612234; IPI with TIFY8 PMID:32612234
- SEX4: enables, IPI with KIN11 PMID:12148529
- AT1G02080: enables, IPI with AT3G58580 PMID:31093672
- ETP2: enables, IPI with EIN2 PMID:19196655
- CYCB1;3: enables, IPI with AT1G05805 PMID:20706207; IPI with NOP56 PMID:20706207; IPI with AT2G43140 PMID:20706207; IPI with BRM PMID:20706207; 6 more
- SEC61 BETA: enables, IPI with AT2G34250 PMID:29043675
- LBA1: enables, IPI with SMG7 PMID:24118551; IPI with AT2G15560 PMID:34791434
- QKY: enables, IPI with SUB (occurs in plasma membrane) PMID:24173806; IPI with AT5G16220 (occurs in plasma membrane) PMID:24173806; IPI with SUB (occurs in plasmodesma) PMID:25256344
- CYCD5;1: enables, IPI with CKS1 PMID:20706207; IPI with CKS2 PMID:20706207; IPI with CDC2 PMID:20706207; IPI with IMPA-2 PMID:20706207; 1 more
- SRF8: enables, IPI with AT2G23950 PMID:29320478; IPI with SARK PMID:29320478
- AT5G51440: enables, IPI with RCAR1 PMID:32612234
- IAA28: enables, IPI with IAA11 PMID:21245844; IPI with IAA16 PMID:21734647; IPI with IAA18 PMID:21734647; IPI with IAA19 PMID:21734647; 89 more
- CDT1B: enables, IPI with ABAP1 PMID:18818695; IPI with TIL1 PMID:22773747; IPI with NF-YB11 PMID:22773747
- AT5G27920: enables, IPI with STOP1 PMID:33528836
- AT3G02700: enables, IPI with GID1B PMID:32612234
- AT5G45210: enables, IPI with SGT1B PMID:37098653
- SNC1 (TIR-NBS-LRR class disease resistance protein): enables, IPI with CRT1 PMID:20332379; IPI with TPR1 PMID:20647385; IPI with SRFR1 PMID:21079790; IPI with CPR1 PMID:21873230; 2 more
- LOS2: enables, IPI with bZIP75 PMID:32983222
- PROPEP1: enables, IPI with PEPR1 PMID:18824048
- HTB2: enables, IPI with VIM1 PMID:17242155
- AT5G53490: enables, IPI with UniProtKB:P0AA25 (occurs in chloroplast thylakoid lumen) PMID:20049866
- SUVH9: enables, IPI with DMS11 PMID:24465213; IPI with CRH1 PMID:24465213; IPI with CRT1 PMID:24465213; IPI with SWI3B PMID:27171427; 4 more
- AT4G12060: enables, IPI with CPN20 PMID:25921872; IPI with CLPC1 PMID:35065075
- SNF4 (sucrose nonfermenting-like protein): enables, IPI with KIN11 PMID:10929106; IPI with KIN10 PMID:10929106; IPI with AT2G28060 PMID:15803412; IPI with CINV1 (occurs in cytoplasm) PMID:17028154; 27 more
- AT5G49665: enables, IPI with FIP2 PMID:22122664; IPI with AT2G41980 PMID:22122664; IPI with AT3G61790 PMID:22122664; IPI with AT5G53360 PMID:22122664; 3 more
- PEX11C: enables, IPI with ARC5 PMID:20179140; IPI with FIS1B PMID:20179140
- DAZ3: enables, IPI with MBD1 PMID:28650476; IPI with MBD02 PMID:28650476; IPI with MBD4 PMID:28650476
- CPN60A: enables, IPI with TIFY8 PMID:32612234; IPI with CDSP32 PMID:33326777
- AT4G18650: enables, IPI with COS1 PMID:32612234; IPI with RGL3 PMID:32612234
- MYB49: enables, IPI with ABI5 PMID:30782964
- AT5G63440: enables, IPI with AT1G03910 PMID:23454656; IPI with CCA1 PMID:30352855
- AHP2: enables, IPI with ARR9 PMID:10930573; IPI with RR2 PMID:11370868; IPI with ARR9 PMID:16965536; IPI with RR14 PMID:16965536; 25 more
- ELC-Like: enables, IPI with ELC PMID:21442383; IPI with VPS37-1 PMID:21442383; IPI with AT4G32760 PMID:22639582; IPI with AT1G20110 PMID:25438943
- AT2G34250: enables, IPI with SEC61 BETA PMID:29043675; IPI with AT5G50460 PMID:29043675
- AT5G09820 (Plastid-lipid associated protein PAP / fibrillin family protein): enables, IPI with SPS1 PMID:26432861
- NBR1: enables, IPI with APG8A PMID:21606687; IPI with ATG8C PMID:21606687; IPI with ATG8F PMID:21606687; IPI with APG8H PMID:21606687; 4 more
- NRP2: enables, IPI with ARP PMID:38367203
- TLP10: enables, IPI with SKP1, AT5G42190 PMID:25168737
- Pol{lambda}: enables, IPI with XRCC4 PMID:23660835; IPI with ATLIG4 PMID:23660835; IPI with HSP90.1 PMID:26230318
- RSR4: enables, IPI with PDX1.2 PMID:16766694; IPI with PDX1.2 PMID:21798944
- MORF3: enables, IPI with MORF1 PMID:22411807; IPI with ADA2B PMID:32612234; IPI with MYBR1 PMID:32612234; IPI with RGL3 PMID:32612234
- ECT1: enables, IPI with CIPK1 PMID:16113215
- NRT1:2: enables, IPI with PYL11 PMID:32612234
- BPC4: enables, IPI with BPC6 PMID:21347358
- AT3G24120: enables, IPI with UNE16 PMID:26586833
- HEC3: enables, IPI with TCP9 PMID:28650476; IPI with BBX26 PMID:28650476; IPI with TCP10 PMID:28650476; IPI with AT1G68240 PMID:28650476; 7 more
- AT4G03250: enables, IPI with BRC1 PMID:28650476; IPI with SGR5 PMID:28650476; IPI with PHV PMID:28650476; IPI with MYB70 PMID:28650476; 17 more
- NERD: enables, IPI with AGO2 PMID:22940247
- ETC2: enables, IPI with GL3 PMID:15604688
- AT2G44130: enables, IPI with PAL4 PMID:25502410; IPI with PAL3 PMID:25502410
- HEMC: enables, IPI with ECB2, RIP1 PMID:28850756
- NTF2B: enables, IPI with RAN-1 PMID:16428596
- AT5G41560: enables, IPI with RCAR1 PMID:24563205; IPI with PYL4 PMID:24563205; IPI with DDB1A PMID:24563205; IPI with DDB1B PMID:24563205; 1 more
- ATG2: enables, IPI with AT4G31420 PMID:24038679; IPI with FZF PMID:24603461
- AT1G09130: enables, IPI with CLPC1 PMID:35065075
- GRF9: enables, IPI with CBF1 PMID:28344081; IPI with DREB1A PMID:28344081; IPI with AN3 PMID:15960617; IPI with AN3 PMID:28650476; 2 more
- SECE1: enables, IPI with SCY1 (occurs in thylakoid membrane) PMID:10207046; IPI with SCY1 (occurs in thylakoid membrane) PMID:15988575
- XIF: enables, IPI with GRF2 PMID:19452453
- AT4G36580: enables, IPI with SHOT1 PMID:34482561
- AT1G71360 (Galactose-binding protein): enables, IPI with AT1G22882 PMID:25217773; IPI with AT5G44920 PMID:25217773; IPI with SUN1 PMID:25217773; IPI with SUN2 PMID:25217773
- AT1G60460: enables, IPI with RHL2 PMID:26917763; IPI with SPO11-2 PMID:26917763; IPI with ATSPO11-1 PMID:26917763; IPI with UniProtKB:Q9Y5K1 PMID:26917763; 3 more
- FRK1 (FLG22-induced receptor-like kinase 1): enables, IPI with AT1G12460 PMID:29320478; IPI with AT1G25320 PMID:29320478; IPI with AT3G28040 PMID:29320478; IPI with AT5G01890 PMID:29320478
- CRA1: enables, IPI with VSR1 PMID:40891502
- AGL67: enables, IPI with SOM PMID:32576643; IPI with TIFY8 PMID:32612234
- XBAT31: enables, IPI with ELF3 PMID:33962946
- SERAT2;1: enables, IPI with ROC4 PMID:18845687
- TCP10: enables, IPI with AT1G35490 PMID:28650476; IPI with AT4G37180 PMID:28650476; IPI with AT5G26749 PMID:28650476; IPI with CUC2 PMID:28650476; 19 more
- HD2B: enables, IPI with DNMT2 PMID:20331964; IPI with FVE PMID:25600937
- MYB3R-4: enables, IPI with CDC2 PMID:26069325; IPI with E2F1 PMID:26069325; IPI with RBR1 PMID:26069325
- AT1G22730: enables, IPI with EIF4A1 PMID:29084871
- AT1G20950: enables, IPI with GID1C PMID:32612234
- DMS3: enables, IPI with CPL1 PMID:18541146; IPI with RDM1 PMID:20409711; IPI with DRD1 PMID:20409711; IPI with DMS11 PMID:22560611; 1 more
- AT3G15690: enables, IPI with AT3G56130 PMID:27559025; IPI with BCCP2 PMID:27559025; IPI with CAC1 PMID:27559025; IPI with CAC2 PMID:27559025
- PRK3: enables, IPI with PRK6 PMID:26961657
- BZR1: enables, IPI with GRF6 PMID:17681130; IPI with BIN2 PMID:17681130; IPI with ATB' ALPHA PMID:21258370; IPI with UniProtKB:O04376 PMID:21258370; 29 more
- AT5G14540: enables, IPI with AT3G56580 PMID:38324104
- GDC1: enables, IPI with CAO PMID:21505433; IPI with CAB2 PMID:21505433; IPI with TIC110 PMID:21505433; IPI with TIC40 PMID:21505433
- AT1G68360 (C2H2 and C2HC zinc fingers superfamily protein): enables, IPI with TCP9 PMID:28650476; IPI with BBX26 PMID:28650476; IPI with TCP10 PMID:28650476; IPI with TCP14 PMID:28650476; 2 more
- NAP: enables, IPI with NRT2:1 PMID:31526863; IPI with NIR1 PMID:31526863
- AT5G42190: enables, IPI with TIR1 PMID:10398681; IPI with UFO PMID:10607296; IPI with UniProtKB:P15597 PMID:11250154; IPI with AT1G76920 PMID:12169662; 47 more
- DRIP1: enables, IPI with DREB2A PMID:18552202
- AT5G16220: enables, IPI with QKY (occurs in plasma membrane) PMID:24173806; IPI with SUB PMID:24173806
- AT5G01650: enables, IPI with AT2G42060 PMID:33798552; IPI with PEX5 PMID:33798552; IPI with AT5G64160 PMID:33798552
- PLT1: enables, IPI with AT5G26840 PMID:29352064
- PFA-DSP2 (Phosphotyrosine protein phosphatases superfamily protein): enables, IPI with BRX PMID:21798944; IPI with BRX PMID:32612234
- ERF-1: enables, IPI with AT5G41650 PMID:32612234
- AT2G10440: enables, IPI with WRI1 PMID:27246098
- AT5G21940: enables, IPI with CPK4 PMID:19130088
- RHL1: enables, IPI with RHL2 PMID:16339310; IPI with RHL2 PMID:17951446
- AT2G37840: enables, IPI with TOPP4 PMID:35961047
- CPK1: enables, IPI with GRF2 PMID:19452453; IPI with TFL2 PMID:32612234
- MKK5: enables, IPI with MPK6 PMID:19513235; IPI with BASL PMID:25843888; IPI with MAPKKK5 PMID:27679653; IPI with MPK3 PMID:27913741; 5 more
- LecRK-I.9: enables, IPI with AT3G58760 PMID:39923935
- MAX2: enables, IPI with AT3G03990 PMID:27479325; IPI with AT4G23050 PMID:32612234; IPI with SKP1 PMID:32612234; IPI with UniProtKB:Q8GY60 PMID:32612234; 3 more
- FLP: enables, IPI with RBR1 PMID:24571519
- MYB7: enables, IPI with SAD2 PMID:26332741
- AT3G56580: enables, IPI with AT3G01560 PMID:38324104; IPI with AT5G14540 PMID:38324104
- CPSF30: enables, IPI with FIP1[V] PMID:16282318; IPI with PAPS2 PMID:16897494; IPI with CPSF100 PMID:16897494; IPI with FIP1[V] PMID:17576667; 28 more
- AT3G04550: enables, IPI with AT3G47650, rbcL PMID:37853692
- ARA7: enables, IPI with VPS9A PMID:18055610; IPI with UniProtKB:P31265 PMID:20736351; IPI with VPS9A PMID:20833725; IPI with AT2G28390 PMID:24824487; 3 more
- AT3G49060 (U-box domain-containing protein kinase family protein): enables, IPI with TIFY8 PMID:32612234
- BSL3: enables, IPI with BASL PMID:33941907
- AT1G69630 (F-box/RNI-like superfamily protein): enables, IPI with SK4 PMID:23166809; IPI with SK3 PMID:23166809
- WRKY48: enables, IPI with ADF6 PMID:40894644; IPI with ADF2 PMID:40894644; IPI with ADF1 PMID:40894644; IPI with ADF3 PMID:40894644; 1 more
- CDKC;1: enables, IPI with CYCT1;3 PMID:12678503; IPI with RIP1 PMID:12678503; IPI with CYCT1;3 PMID:20706207
- ckl3: enables, IPI with CRY2 PMID:23897926; IPI with ZML2 PMID:32612234; IPI with UniProtKB:Q9M000 PMID:32612234; IPI with ACBP4 PMID:32612234
- ATSPO11-1: enables, IPI with AT1G60460 PMID:26917763; IPI with SPO11-2 PMID:26917763; IPI with PRD1 PMID:28855712; IPI with AT1G60460 PMID:28855712
- TMAC2: enables, IPI with MYB73 PMID:32612234; IPI with BRX PMID:32612234; IPI with RCN1 PMID:32612234; IPI with HSL1 PMID:32612234; 2 more
- SERPIN1: enables, IPI with RD21A PMID:20181955
- UBC35: enables, IPI with UniProtKB:Q15819 PMID:16786304; IPI with RGLG2 PMID:17586653; IPI with RGLG1 PMID:17586653; IPI with MMZ1 PMID:18178771; 3 more
- PIE1 (SNF2 domain-containing protein / helicase domain-containing protein): enables, IPI with ARP6 PMID:17142478; IPI with SEF PMID:17142478; IPI with ARP6 PMID:17470967; IPI with SEF PMID:17470967
- AT3G54500: enables, IPI with LHY, CCA1, RVE8, LCL1 PMID:25012192
- HSP21 (heat shock protein 21): enables, IPI with PTAC5 PMID:23922206
- CHR11: enables, IPI with PTM PMID:21934661; IPI with HB-1 PMID:22694359; IPI with RLT2 PMID:22694359; IPI with AT1G18950 PMID:23691993; 2 more
- MES11: enables, IPI with NAP1;1 PMID:32612234
- CDSP32: enables, IPI with AT3G11630 PMID:12084836; IPI with BRX PMID:32612234; IPI with BPM1 PMID:32612234; IPI with MYBR1 PMID:32612234; 1 more
- SYP121: enables, IPI with SNAP33 PMID:18273019; IPI with KAT1 PMID:21115662; IPI with SYP61 PMID:25082856; IPI with PIP3 PMID:25082856; 3 more
- WRKY36: enables, IPI with BRX PMID:32612234; IPI with WRKY60 PMID:32612234
- SDE3: enables, IPI with AGO1 PMID:22940249; IPI with AGO4 PMID:22940249
- MAC5B: enables, IPI with TCP10 PMID:28650476; IPI with TIFY8 PMID:28650476; IPI with PTF1 PMID:28650476; IPI with NFXL1 PMID:28650476
- NAC046: enables, IPI with RCD1 PMID:25348421
- CAT2: enables, IPI with NDPK1 PMID:14581623; IPI with GRF2 PMID:19452453
- AT3G05000: enables, IPI with ERF13 PMID:32612234
- CVP2: enables, IPI with FKD1 PMID:19363154
- ADF3: enables, IPI with CDPK2 PMID:19130088; IPI with WRKY29 PMID:40894644
- DPB: enables, IPI with E2F3, E2F1 PMID:11108847; IPI with E2F3 PMID:11108847; IPI with E2F1 PMID:11108847; IPI with E2F3 PMID:11891240; 11 more
- LSU1: enables, IPI with NPR4 PMID:32612234; IPI with RCAR1 PMID:32612234
- AT5G43822 (Pentatricopeptide repeat (PPR) superfamily protein): enables, IPI with SUN2, SUN1 PMID:31023726
- SNL1: enables, IPI with ARABIDILLO-1 PMID:19962994; IPI with TBP1 PMID:19962994; IPI with GNC PMID:19962994; IPI with ALY3 PMID:19962994; 6 more
- NAC102: enables, IPI with NAC083 PMID:21798944
- CSP3: enables, IPI with PABN1 PMID:23334891; IPI with AT5G65260 PMID:23334891; IPI with AT5G10350 PMID:23334891; IPI with PTAC16 PMID:23334891
- AT1G51850 (Leucine-rich repeat protein kinase family protein): enables, IPI with OZS1 PMID:32327536; IPI with BAK1, FLS2 PMID:32327536
- VPS34: enables, IPI with VPS15 PMID:22361507; IPI with AT2G32760 PMID:29184027
- AT1G23180: enables, IPI with CLPC1 PMID:35065075
- HDG1 (homeodomain GLABROUS 1): enables, IPI with AT2G33510 PMID:21954461; IPI with BBM PMID:25564655
- ISU1: enables, IPI with AT5G06410 PMID:19865480; IPI with SCL3 PMID:21798944; IPI with SCL3 PMID:32612234
- AT3G53250: enables, IPI with AT3G17090 PMID:32612234; IPI with LSM1B PMID:32612234
- NAC095: enables, IPI with NAC090 PMID:28650476; IPI with NAC069 PMID:28650476
- MAD2: enables, IPI with BUBR1 PMID:19710914; IPI with BUB3.1 PMID:19710914; IPI with AT1G24290 PMID:20706207; IPI with FBR12 PMID:20706207; 27 more
- AT1G17600 (Disease resistance protein (TIR-NBS-LRR class) family): enables, IPI with AT1G17610 PMID:27699788
- AT5G48570: enables, IPI with ROF1 (occurs in nucleus; occurs in cytoplasm) PMID:19876748
- ERF8: enables, IPI with BBX26 PMID:28650476; IPI with AT1G35560 PMID:28650476; IPI with AT3G25790 PMID:28650476; IPI with PTF1 PMID:28650476; 36 more
- AT1G63430: enables, IPI with AT4G31250 PMID:29320478; IPI with AT5G45780 PMID:29320478; IPI with AT2G45340 PMID:29320478; IPI with AT2G23950 PMID:29320478; 6 more
- VCS: enables, IPI with DCP2 PMID:17158604; IPI with DCP2 PMID:17513503; IPI with AT2G15560 PMID:34791434
- AGP23: enables, IPI with Fh5 PMID:39585983
- MYB96: enables, IPI with HDA15 PMID:30979883
- HAM2: enables, IPI with SIRB PMID:21798944; IPI with AT1G72030 PMID:21798944; IPI with SIRB PMID:32612234; IPI with AT1G68160 PMID:32612234; 4 more
- AT1G74910: enables, IPI with CYT1 PMID:21798944; IPI with AT1G74910 PMID:26672069; IPI with AT2G04650 PMID:26672069; IPI with CYT1 PMID:26672069; 2 more
- AT5G66815: enables, IPI with XIP1 PMID:25324386
- SOS3: enables, IPI with CIPK1 PMID:10590166; IPI with SOS2 PMID:10725350; IPI with SOS2 PMID:11006339; IPI with CIPK1 PMID:11115898; 6 more
- CYCP2;1: enables, IPI with CDC2 PMID:15197472
- KCR1: enables, IPI with CB5-B PMID:30604175
- PUB8: enables, IPI with ABI5, ABI3 PMID:36715300
- AT1G12890: enables, IPI with MYB54 PMID:32612234
- AT5G61120: enables, IPI with AT4G11560 PMID:33433058
- NF-YB2: enables, IPI with NF-YC10 PMID:25490919; IPI with NF-YC8 PMID:28650476; IPI with NF-YC12 PMID:28650476; IPI with NF-YC9 PMID:28650476; 4 more
- XI-I: enables, IPI with WIT2 PMID:23973298; IPI with WIT1 PMID:23973298; IPI with AT1G08800 PMID:23995081; IPI with AT5G06560 PMID:23995081; 2 more
- AT1G80780: enables, IPI with HLS1 PMID:32612234
- AIR9: enables, IPI with FVE PMID:25600937; IPI with ZWI PMID:25908862; IPI with ZWI (occurs in preprophase band; occurs in cell wall; occurs in microtubule bundle; occurs in phragmoplast) PMID:25908862
- SPDS2: enables, IPI with SPDS3 PMID:12368503; IPI with SPDS1 PMID:12368503
- MLO5: enables, IPI with MLO9, CNGC18 PMID:32055051
- LNG2 (longifolia2): enables, IPI with TON1B PMID:22286137; IPI with TON1A PMID:22286137
- TPR3: enables, IPI with NINJA PMID:20360743; IPI with IAA10 PMID:22065421; IPI with AXR3 PMID:22065421; IPI with RAV1 PMID:22065421; 67 more
- WTF1: enables, IPI with AT4G37510 PMID:19251672
- SARD1: enables, IPI with AT1G14200 PMID:32557679
- AT3G60650: enables, IPI with AT4G26540 PMID:27001831; IPI with AT5G48940 PMID:27001831; IPI with AT3G24240 PMID:27001831
- AGO2: enables, IPI with NERD PMID:22940247; IPI with AT5G05100 PMID:31521214; IPI with emb1138 PMID:39774835; IPI with emb1138 (occurs in chloroplast envelope; occurs in endoplasmic reticulum) PMID:40000658
- AT1G10610: enables, IPI with AT2G31220 PMID:28650476
- GBF2: enables, IPI with bZIP16 PMID:18315949; IPI with bZIP68 PMID:18315949; IPI with GBF4 PMID:8146148
- bHLH38: enables, IPI with FRU PMID:18268542; IPI with FRU PMID:28650476
- SPI: enables, IPI with DCP1 PMID:26133670; IPI with UniProtKB:Q12517 PMID:26133670; IPI with UniProtKB:Q8IZD4 PMID:26133670; IPI with UniProtKB:Q9NPI6 PMID:26133670; 2 more
- SYP32: enables, IPI with AT1G73430 PMID:33576796
- FUM1: enables, IPI with GRF2 PMID:19452453
- FtsHi1: enables, IPI with FTSH12 PMID:30309901; IPI with emb2458 PMID:30309901; IPI with EMB2083 PMID:30309901; IPI with MDH PMID:30309901; 2 more
- EMB140: enables, IPI with SE PMID:34449907
- AT4G14050: enables, IPI with MORF1 PMID:26470017; IPI with RIP1 PMID:26470017
- BIM3: enables, IPI with BIM2 PMID:28650476; IPI with BIM1 PMID:28650476; IPI with BIM2 PMID:32612234; IPI with BIM1 PMID:32612234
- ACS2: enables, IPI with GRF3 PMID:25122152
- AT1G29430: enables, IPI with RPL12-A, AT5G60670 PMID:30093526
- PLDGAMMA1: enables, IPI with GRF2 PMID:19452453; IPI with AT1G27190 PMID:32152212; IPI with AT3G28450 PMID:32152212
- AT1G18950: enables, IPI with CHR11 PMID:23691993; IPI with CHR11, CHR17 PMID:32358072
- AT4G20930: enables, IPI with PYL10 PMID:32612234
- AT1G18910: enables, IPI with FRU PMID:31413196
- WAVH2: enables, IPI with BRX PMID:32612234; IPI with RGL2 PMID:32612234
- MYB121: enables, IPI with AT3G11850 PMID:32612234
- PUB22: enables, IPI with EXO70B2 PMID:23170036
- HSPRO2: enables, IPI with SNF4 (occurs in cytoplasm) PMID:17028154; IPI with SNF4 (occurs in cytoplasm) PMID:36376753; IPI with SNF4 (occurs in cytoplasm) PMID:39307424
- CXE17: enables, IPI with MYB73 PMID:32612234; IPI with PP2CA PMID:32612234; IPI with BRX PMID:32612234; IPI with TCP15 PMID:32612234
- AT5G06610: enables, IPI with AT1G58070 PMID:30692538; IPI with RAC10 PMID:30692538
- MEA: enables, IPI with FIE PMID:10962025; IPI with FIE PMID:11114524; IPI with FIE PMID:11148284; IPI with FIE PMID:12970192; 4 more
- CRF8: enables, IPI with CRF7 PMID:21705390; IPI with CRF8 PMID:21705390; IPI with CRF5 PMID:21705390; IPI with CRF6 PMID:21705390; 5 more
- IDD1: enables, IPI with GAI PMID:21571950; IPI with RGL1 PMID:21571950; IPI with RGA1 PMID:21571950; IPI with RGL2 PMID:21571950; 6 more
- SAR3: enables, IPI with RAE1 PMID:21189294; IPI with HOS1 PMID:31826964
- ARIA (ARM repeat protein interacting with ABF2): enables, IPI with ABF2 PMID:15516505; IPI with DUF7 PMID:26538092; IPI with AT2G46670 PMID:28650476; IPI with AT1G32700 PMID:28650476; 3 more
- SYP31: enables, IPI with NLM1 PMID:21798944; IPI with AT1G73430 PMID:33576796
- AT2G28490: enables, IPI with VSR1 PMID:40891502
- PIA1: enables, IPI with RCAR1, PYL7 PMID:37514328; IPI with SNRK2.4, SNRK2-8, SNRK2.9, OST1 PMID:37514328
- VPS46.1: enables, IPI with EXT-like PMID:20663085; IPI with VPS2.2 PMID:22010978
- WDR5a: enables, IPI with ATX1 PMID:23284292
- JAZ6: enables, IPI with MYC2 PMID:19309455; IPI with NINJA PMID:20360743; IPI with UniProtKB:Q6VE93 PMID:24204266; IPI with MYC2 PMID:28650476; 5 more
- AGL62: enables, IPI with AGL38 PMID:15805477; IPI with AGL38 PMID:28650476
- AT4G16430: enables, IPI with JAZ1 PMID:23935516; IPI with AT1G01260 PMID:28650476
- GRX480: enables, IPI with AHBP-1B PMID:17397508; IPI with TGA6 PMID:17397508; IPI with UniProtKB:Q9SQK1 PMID:17397508; IPI with AHBP-1B PMID:21798944; 5 more
- AIP3: enables, IPI with ABI3 PMID:10743655; IPI with PFD6 PMID:19004800; IPI with HY5 PMID:28412546; IPI with LSM8 PMID:32396196; 1 more
- FP6: enables, IPI with ACBP2 PMID:18823312; IPI with ACBP2 (occurs in plasma membrane) PMID:18823312; IPI with ZFHD1 PMID:18974936; IPI with AT3G03990 PMID:32612234; 1 more
- AT2G19210: enables, IPI with NIK1 PMID:29320478
- HAT22: enables, IPI with HAT3 PMID:21798944; IPI with HB-2 PMID:21798944; IPI with HAT3 PMID:28650476; IPI with HB-2 PMID:28650476; 2 more
- TDF1 (Duplicated homeodomain-like superfamily protein): enables, IPI with AT2G38250 PMID:32612234; IPI with ASIL1 PMID:32612234
- DML1: enables, IPI with RPA2 PMID:16326925; IPI with ATXRCC1 PMID:23316050; IPI with AT2G25420 PMID:33615694
- PSAO: enables, IPI with PSAL PMID:15169790
- AT5G18450: enables, IPI with AT5G12980 PMID:28650476
- GRP23: enables, IPI with NRPE3B (occurs in nucleus) PMID:16489121
- AtVEX1: enables, IPI with SWEET12 PMID:24027245; IPI with SWEET8 PMID:24027245; IPI with SWEET6 PMID:24027245; IPI with SWEET11 PMID:24027245; 1 more
- TRX3: enables, IPI with FBA5 PMID:15352244; IPI with APX1 PMID:15352244; IPI with FBA8 PMID:15352244; IPI with cICDH PMID:15352244; 4 more
- EDA14 (embryo sac development arrest 14): enables, IPI with AT4G01090 PMID:21798944; IPI with MYB73 PMID:32612234; IPI with COS1 PMID:32612234
- CERK1: enables, IPI with UniProtKB:Q8RSY1 PMID:19249211; IPI with AT5G18610 PMID:24750441; IPI with LYK5 PMID:25340959; IPI with IOS1 PMID:27317676; 2 more
- AT1G51550: enables, IPI with SK4 PMID:23166809; IPI with SKP1 PMID:23166809; IPI with SK3 PMID:23166809; IPI with SK9 PMID:23166809; 1 more
- CYCA3;4: enables, IPI with AT1G01880 PMID:20706207; IPI with AT1G52730 PMID:20706207; IPI with EXPA1 PMID:20706207; IPI with CEL3 PMID:20706207; 8 more
- PP2CA: enables, IPI with KT2/3 PMID:11181729; IPI with KT2/3 PMID:12034902; IPI with PYL4 PMID:19407142; IPI with OST1 PMID:19955427; 16 more
- AT3G09440: enables, IPI with SGT1B PMID:18065690; IPI with AT4G26630 PMID:25387881
- CYCA1;2: enables, IPI with CDC20.2 PMID:21687678; IPI with CDC20.1 PMID:21687678
- AT2G43420: enables, IPI with RTNLB3, 3BETAHSD/D2, BTI2, BTI1 PMID:29396477
- CAD9: enables, IPI with AT3G10910 PMID:37156904
- AT4G32620: enables, IPI with AT1G20910, TRB1, AT1G76510, AT2G17410 PMID:30104406
- ABCC1: enables, IPI with TWD1 PMID:15133126
- PSAD-1: enables, IPI with MYB73 PMID:32612234; IPI with BRX PMID:32612234
- AT2G26130 (RING/U-box protein with C6HC-type zinc finger): enables, IPI with PYR1 PMID:25330042; IPI with PYL4 PMID:25330042
- RPA32B: enables, IPI with RPA1A PMID:19812063; IPI with IDN2 PMID:28223440; IPI with AT3G52630 PMID:28223440; IPI with AT4G18590 PMID:28223440; 2 more
- ATI2: enables, IPI with ATG8F PMID:22253227
- AT1G77200: enables, IPI with KNAT1 PMID:32612234
- LBD15: enables, IPI with GRF2 PMID:19452453; IPI with TCP15 PMID:28650476
- OFP1: enables, IPI with BLH1 PMID:15781858; IPI with LNG2, TON1A, FASS PMID:32005401
- RPK2: enables, IPI with BRI1 PMID:29320478; IPI with FLS2 PMID:29320478; IPI with AT4G23740 PMID:29320478; IPI with AT5G45780 (occurs in plasma membrane) PMID:29581511; 3 more
- AT1G49830 (basic helix-loop-helix (bHLH) DNA-binding superfamily protein): enables, IPI with AT1G03040 PMID:28650476; IPI with LRL1 PMID:28650476
- AT1G68660: enables, IPI with AT2G03390 PMID:26419670
- AT2G36340 (DNA-binding storekeeper protein-related transcriptional regulator): enables, IPI with AT2G25650 PMID:28650476; IPI with AT4G00270 PMID:28650476; IPI with AT4G00270 PMID:29192025; IPI with EYA PMID:32612234; 1 more
- BAM1: enables, IPI with CLE26 PMID:20626648; IPI with CLE22 PMID:20626648; IPI with CLE18 PMID:20626648; IPI with CLE11 PMID:20626648; 16 more
- SNRK2.1: enables, IPI with FKF1 PMID:14749489; IPI with FKF1 PMID:17872410; IPI with FKF1 PMID:21798944; IPI with PIA1 PMID:37514328; 1 more
- PDK1: enables, IPI with AGC2-1 PMID:14749726; IPI with D6PK PMID:14749726; IPI with PID PMID:16601102; IPI with RSH3 PMID:16973627; 13 more
- AT3G19560: enables, IPI with SK4 PMID:23166809; IPI with SKP1 PMID:23166809; IPI with SK3 PMID:23166809; IPI with SK9 PMID:23166809; 1 more
- MEB1: enables, IPI with NAI2 PMID:23166355
- AT5G66890: enables, IPI with EDS1, SAG101 PMID:34871452
- CRT1: enables, IPI with RPM1 PMID:20332379; IPI with SNC1 PMID:20332379; IPI with RPP8 PMID:20332379; IPI with FLS2 PMID:23250427; 4 more
- AT5G36000: enables, IPI with SKP1, DMC1 PMID:37598222
- EER4: enables, IPI with PP2A PMID:16640601; IPI with PP2A-1 PMID:17526916; IPI with HAG1 PMID:33737195
- CASP3: enables, IPI with CASP2 PMID:21593871; IPI with CASP4 PMID:21593871; IPI with CASP5 PMID:21593871; IPI with CASP1 PMID:21593871
- AT1G07200: enables, IPI with AT3G03990 PMID:26546446; IPI with DWA1 PMID:37759806
- IMPA-2: enables, IPI with AT2G45820 PMID:23027878; IPI with AT5G53480 PMID:23582042; IPI with MYB73 PMID:32612234; IPI with AXR3 PMID:32612234; 5 more
- ARC5: enables, IPI with PEX11D PMID:20179140; IPI with PEX11E PMID:20179140; IPI with DRP3B PMID:20179140; IPI with DRP3A PMID:20179140; 6 more
- EXO70B1: enables, IPI with SEC5A PMID:23944713; IPI with EXO70B2 PMID:23944713; IPI with EXO84B PMID:23944713; IPI with SNAP33 PMID:25617755; 3 more
- CLC-A: enables, IPI with PP2A PMID:27676158
- AT3G16160: enables, IPI with TCP20 PMID:33492497
- MIPS2: enables, IPI with GRF2 PMID:19452453
- IMPA-4: enables, IPI with TFL2 PMID:21798944; IPI with KAI2 PMID:32612234
- emb1579: enables, IPI with AT3G06590 PMID:24009530
- SIAR1: enables, IPI with NLM1 PMID:21798944
- RTE1: enables, IPI with ETR1 PMID:17999643; IPI with ETR1 PMID:20952388

Identifier: GO:0005515
Synonyms: protein amino acid binding
Parent terms: is a binding
Child terms with annotated genes: SNARE binding (74); signaling receptor binding (118); calmodulin binding (188); profilin binding (2); cytoskeletal protein binding (357); transcription factor binding (44); phytochrome binding (4); enzyme binding (368); protein domain specific binding (98); clathrin binding (46); cyclin binding (2); GTP-dependent protein binding (3); heat shock protein binding (43); translation initiation factor binding (16); ubiquitin-like protein binding (90); GTPase activating protein binding (1); histone binding (98); identical protein binding (444); proteoglycan binding (1); phosphatidylinositol 3-kinase binding (2); S100 protein binding (1); dynein intermediate chain binding (3); virion binding (1); protein dimerization activity (722); calcium-dependent protein binding (1); protein kinase A binding (5); protein-folding chaperone binding (52); phosphoprotein binding (18); misfolded protein binding (3); translation elongation factor binding (3); preprotein binding (3); cullin family protein binding (28); modification-dependent protein binding (28)
